Organism: Mus musculus
Source: miEAA, miRTarBase mature

microRNAs (11):
mmu-miR-568, mmu-miR-155-5p, mmu-miR-3089-5p, mmu-miR-466l-3p, mmu-miR-1264-3p, mmu-miR-369-3p, mmu-miR-5112, mmu-miR-139-5p, mmu-miR-1195, mmu-miR-1912-3p, mmu-miR-1198-3p

microRNA set: Zfp322a
